axonemal
Homo sapiens, Harmonizome dataset GeneRIF Biological Term Annotations

Set type: biological term
Association: gene-biological term associations from literature-supported statements describing functions of genes
Measurement: association by literature curation

Genes (7):
- DNAAF11 (dynein axonemal assembly factor 11)
- DNAAF4 (dynein axonemal assembly factor 4)
- DNAH11 (dynein axonemal heavy chain 11)
- DNAH5 (dynein axonemal heavy chain 5)
- ODAD1 (outer dynein arm docking complex subunit 1)
- TXNDC2 (thioredoxin domain containing 2)
- ZFYVE9 (zinc finger FYVE-type containing 9)
